obsolete abnormal cilium motility
Xenopus tropicalis, Xenbase phenotype annotations

Identifier: XPO:0133505

Genes whose perturbation gives this phenotype (1):
- nup93 (nucleoporin 93kDa): morpholino injection PMID:27593162
